Organism: Homo sapiens
Source: Enrichr library Rummagene kinases
Set type: gene sets mined from supplementary tables of open-access papers
Resource: https://rummagene.com/

Genes (44):
KLF1, CANT1, CASP4, ITPK1, HDGF, AMPD3, FCMR, ARL8A, RETSAT, CALML5, SULT1A2, TNFAIP8, PTEN, INCENP, MST1L, IL12RB1, HSPA9, CACNG1, IL2RB, CD36, MGP, ACP1, ADAM10, CASP5, CYFIP1,
VCAN, SNAP25, SULT1A3, CLDN6, SULT1A1, ALDH2, HSPA4L, ESPL1, PDHB, CDKN2A, SLC6A6, JAK2, RIT1, SULT1A4, SLC25A19, MST1, IRF2, IGFBP5, ARL4A

Gene set: PMC8724844-bt-30-1-98-supple2.xlsx-Hallmark pathways-TRIB1 TRIB1
Study: PMC8724844
